developmental and epileptic encephalopathy 106
Caenorhabditis elegans, Alliance of Genome Resources disease annotations

A developmental and epileptic encephalopathy characterized by onset of various types of frequent seizures within the first year of life and profound global developmental delay with limited ability to move and absent speech that has material basis in homozygous mutation in the UFSP2 gene on chromosome 4q35.

Identifier: DOID:0070392
Synonyms: DEE106; early infantile epileptic encephalopathy 106
Parent terms: is a autosomal recessive disease; is a developmental and epileptic encephalopathy
Evidence codes: IEA electronic annotation

Associated genes (1):
- odr-8 (Ufm1-specific protease): implicated via orthology, IEA based on UFSP2 (Hsa)
